Disease: spastic tetraplegia, thin corpus callosum, and progressive microcephaly
Species: Mus musculus
Database: Rat Genome Database disease ontology annotations
Description: An autosomal recessive intellectual developmental disorder characterized by neonatal or infantile onset of spastic tetraplegia, thin corpus callosum, progressive microcephaly, and severely impaired global development that has material basis in homozygous or compound heterozygous mutation in the SLC1A4 gene on chromosome 2p14.
Identifier: DOID:0070537
Synonyms: SLC1A4-related condition; SPASTIC TETRAPLEGIA-THIN CORPUS CALLOSUM-PROGRESSIVE POSTNATAL MICROCEPHALY SYNDROME; SPATCCM
Parent terms: is a autosomal recessive intellectual developmental disorder; is a microcephaly; is a hereditary spastic paraplegia; is a Agenesis of Corpus Callosum
Evidence codes: IAGP association of genotype and phenotype; ISO sequence orthology

Genes annotated directly (1):
- Slc1a4 (solute carrier family 1 (glutamate/neutral amino acid transporter), member 4): IAGP from MouseDO; ISO from OMIM; ISO from ClinVar PMID:25741868
